Organism: Homo sapiens
Source: Harmonizome dataset PFOCR Pathway Figure Associations 2024
Set type: pathway
Association: protein-pathway associations extracted from figures in published literature
Measurement: association by literature curation

Genes (12):
- ATM (ATM serine/threonine kinase)
- ATR (ATR checkpoint kinase)
- ATRIP (ATR interacting protein)
- BRCA1 (BRCA1 DNA repair associated)
- CDC45 (cell division cycle 45)
- HUS1 (HUS1 checkpoint clamp component)
- MDC1 (mediator of DNA damage checkpoint 1)
- MRE11 (MRE11 double strand break repair nuclease)
- RAD1 (RAD1 checkpoint DNA exonuclease)
- RAD17 (RAD17 checkpoint clamp loader component)
- RAD50 (RAD50 double strand break repair protein)
- TOPBP1 (DNA topoisomerase II binding protein 1)

Set: PMC2878924__F5
DNA damage checkpoint pathways (Pathway Figure Optical Character Recognition, )
Study: PMC2878924
Link: https://pfocr.wikipathways.org/figures/PMC2878924__F5.html
